Organism: Macaca mulatta
Source: Gene Ontology annotations
Aspect: molecular function
Evidence codes: IBA biological aspect of ancestor; IEA electronic annotation

Genes annotated directly (2):
- ACOT8 (acyl-CoA thioesterase 8): enables, IEA
- ACOT12 (acyl-CoA thioesterase 12): enables, IEA; IBA

GO term: acetyl-CoA hydrolase activity
Catalysis of the reaction: acetyl-CoA + H2O = acetate + CoA + H+.
Identifier: GO:0003986
Parent terms: is a acyl-CoA hydrolase activity
